Peroxisome biogenesis disorders
Homo sapiens, Comparative Toxicogenomics Database

Identifier: MESH:C536664

Marker or mechanism genes (11):
- PEX2 (peroxisomal biogenesis factor 2): PMID 10528859, 1546315
- PEX3 (peroxisomal biogenesis factor 3): PMID 10942428
- PEX19 (peroxisomal biogenesis factor 19): PMID 20683989
- PEX6 (peroxisomal biogenesis factor 6): PMID 10408779, 8940266
- PEX1 (peroxisomal biogenesis factor 1): PMID 9398847, 9398848, 9539740
- PEX16 (peroxisomal biogenesis factor 16): PMID 11890679, 12223482
- PEX10 (peroxisomal biogenesis factor 10): PMID 10862081, 9683594, 9700193
- PEX12 (peroxisomal biogenesis factor 12): PMID 9090384
- PEX13 (peroxisomal biogenesis factor 13): PMID 10332040, 10441568, 19449432
- PEX26 (peroxisomal biogenesis factor 26): PMID 12851857
- PEX14 (peroxisomal biogenesis factor 14): PMID 15146459, 18285423, 20647552
